Pathway: Transport of the SLBP Dependant Mature mRNA
Species: Rattus norvegicus
Database: Reactome, Enrichment Map gene sets
Identifier: R-RNO-159230.1
Note: members projected from human orthologs

Genes (34):
Rae1, Nup54, Aaas, Nup43, Nup58, Nup35, Nup133, Ncbp2, Nup205, Tpr, Nup155, Nup107, Nup188, Sec13, Nup214, Nup210, Nup85, Alyref, Nxf1, Nup88, Ranbp2, Pom121, Nup153, Nup98, Nup62,
Slbp, Nup93, Ndc1, Nup50, Nup160, Ncbp1, Eif4e, Nup37, Nup42
